# PBX2 (PBX homeobox 2)

Organism: Homo sapiens
Source: ChEA3 tissue library, hematopoietic
Content: genes co-expressed with the factor in samples of this tissue

Co-expressed genes (300):
ANAPC2, INPPL1, TSC22D4, DCAF15, PRRC2A, HNRNPUL1, ATXN2L, SRRM2, SUN2, NBEAL2, PRR12, ARHGEF1, CIC, BAG6, DGKZ, PPP1R9B, NEURL4, GRK2, ATXN7L3, MARK2, FURIN, PNPLA2, DDX39B, PPP6R1, DNM2,
FBRS, HNRNPL, ISY1-RAB43, PIEZO1, CLCN7, ARHGEF2, MTA1, CNOT3, PKN1, NDOR1, WDTC1, LRCH4, LENG8, PPP1R12C, ZBTB7B, CLASRP, KDM5C, SYNGAP1, ZNF768, RAB5C, ACIN1, FBXL19, EHBP1L1, RASAL3, SPI1,
U2AF2, ZNF865, GMIP, LASP1, MYH9, LSM14B, ZNF316, SH3BP1, AKT1, GNAI2, PARP10, TMEM259, GSK3A, HDAC10, REXO1, HNRNPUL2-BSCL2, RALY, MBD6, FMNL1, BRD2, CICP14, ARHGDIA, KLF16, ACTN4, TGFB1,
GNB2, GRK6, ARAP1, SH3BP5L, CSNK1G2, EIF4H, GANAB, MAPK8IP3, SBNO2, ERF, ARHGAP4, GNB1, ZYX, MGAT4B, MAZ, KCNAB2, FLNA, NELFB, TELO2, HDGF, CHPF2, USF2, WASH5P, ZDHHC8, TRAF7,
PLXND1, UBALD1, SF1, SENP3, KMT2D, NCOR2, APH1A, SNRNP70, PLCB2, TPT1, UNC13D, EFHD2, SF3A2, ZNF598, RNF166, WAS, SCAF1, RIN3, TLN1, HNRNPUL2, ABHD17A, RAB35, CTC-281F24.5, PLEKHM2, RP11-958N24.1,
CALM3, NOP9, SLC6A6, RP11-1212A22.1, LMF2, RASGRP2, CORO1A, PTBP1, CAPN15, PREX1, CHMP4B, CAPN1, MSN, NOP53, CSK, DLG4, INO80E, CHD3, USP19, PLXNB2, TBC1D9B, PKD1P1, MBOAT7, ARRB2, PNPLA6,
EEF2, MYO9B, SDF4, KHSRP, LTB4R2, NACC1, ZMIZ2, ACADVL, INTS1, ARHGAP45, TGOLN2, DDX17, PPAN-P2RY11, ARFGAP1, LAMP1, PCNX3, ARHGAP33, GRINA, TLE5, AC093162.5, POLR2A, KIFC2, DLST, IMPDH1, KLF13,
YKT6, ZBTB12, NRROS, CLPTM1, RAB40C, APOBR, HSF1, ATN1, PCBP1, VASP, SBF1, ACAP3, TEPSIN, CPSF1, ELF4, ABHD16B, NUMA1, UBTF, MTA2, RP3-431A14.4, HNRNPK, OS9, ESRRA, CTSZ, PITPNM1,
PPP3R1, RP4-816N1.8, DNAJC5, SSH3, RPS2P5, RPL22, RPL23AP42, ATG16L2, MCL1, PTPN23, LDB1, PACSIN2, ZC3H3, DYNLL2, MAP3K11, SART1, FOXO4, MYO1F, MAML1, MYO15B, JUNB, TMC6, STAT6, TCIRG1, SIPA1,
OGFR, SCYL1, SLC75A1, BTBD2, CMIP, ZNF777, ARL8A, ADD1, USP20, FZR1, NPEPL1, POM121, TYK2, RP11-488L18.4, GRAMD4, MAF1, CPSF7, SLC38A10, TNRC18, RPS2, DAZAP1, TRAPPC14, LIMD2, ILF3, RARA,
THRA, FLII, SEPTIN9, RPL6, MLLT6, SKIC2, SF3A1, SCRIB, IER2, PPP1R18, PGAP6, CEP131, YBX1, STRN4, PFKL, PACS1, MAN2B1, CITED2, PRKACA, ZFAND3, MYO1G, RPS24, ATP13A1, GRIK5, CDKN1B,
P2RY4, RAVER1, CCDC188, NOTCH1, TMEM102, RHOT2, ATP1A1, SPN, LEMD2, SZRD1, ATF6B, CAPNS1, ATP2A2, NADK, FKBP8, TAOK2, ZNF646, CARD9, CYBA, BLTP2, CORO1B, MIDN, AP1B1, RP11-343C2.11, RNF44
